Organism: Homo sapiens
Source: CellMarker 2.0
Tissue: Peripheral blood
Condition: normal

Marker genes (3):
- PF4 (platelet factor 4): experiment (PMID 35111153)
- PPBP (pro-platelet basic protein): experiment (PMID 35111153)
- TUBB1 (tubulin beta 1 class VI): experiment (PMID 35111153)

Cell type: Patelet, Peripheral blood
Papers: Single-Cell Transcriptome Analysis of Chronic Antibody-Mediated Rejection After Renal Transplantation. Frontiers in immunology 2022 (PMID 35111153)
